NDP (Homo sapiens): relations recorded in curated interaction databases

NDP interacts with ACTR3B (BioGRID) [PMID 33961781]; ADAMTS7 (BioGRID) [PMID 33961781]; ANKRD46 (BioGRID) [PMID 33961781]; APP (BioGRID) [PMID 21832049]; ATRN (BioGRID) [PMID 33961781]; BAG3 (BioGRID) [PMID 23824909]; BCHE (BioGRID) [PMID 33961781]; CACNA2D1 (BioGRID) [PMID 33961781]; CACNA2D2 (BioGRID) [PMID 33961781]; CD109 (BioGRID) [PMID 33961781]; CHRNA5 (BioGRID) [PMID 33961781]; CNTNAP1 (BioGRID) [PMID 33961781]; COL6A2 (BioGRID) [PMID 33961781]; CST9L (BioGRID) [PMID 33961781]; CTBS (BioGRID) [PMID 33961781]; FZD4 (IntAct/BioGRID) [PMID 15035989, 17955262, 19837033]; GALNT18 (BioGRID) [PMID 33961781]; KDM5C (BioGRID) [PMID 33961781]; LGALS8 (BioGRID) [PMID 22246324]; LRP1B (BioGRID) [PMID 33961781]; LRP5 (IntAct) [PMID 19837033]; MRC2 (BioGRID) [PMID 33961781]; MYCBP2 (BioGRID) [PMID 33961781]; PASK (BioGRID) [PMID 33961781]; PLXNA2 (BioGRID) [PMID 33961781].
NDP interacts with PPP1CA (IntAct/BioGRID) [PMID 22321011]; RIGI (BioGRID) [PMID 32513696]; SORL1 (BioGRID) [PMID 33961781]; TMEM67 (BioGRID) [PMID 33961781]; TPPP2 (BioGRID) [PMID 33961781]; TRIP6 (BioGRID) [PMID 33961781]; TRPC4AP (BioGRID) [PMID 33961781]; TSPAN12 (IntAct) [PMID 19837033]; VWDE (BioGRID) [PMID 33961781]; ZNG1A (BioGRID) [PMID 33961781].
NDP is in a complex with FZD4 (CORUM) [PMID 14734786, 19837033]; LRP5 (CORUM) [PMID 19837033]; TSPAN12 (CORUM) [PMID 19837033].